Signature: Lung_not_cancer_Kent10_40genes
Species: Homo sapiens
Database: GeneSigDB
Description: Table 2. Inflammatory mediator inhibition by dexamethasone  shown as fold change  in unstimulated and CSE stimulated COPD MDMs
Tissue: Lung not cancer
Study organism: Human
Platform: affy_U133Plus2
Source paper: PMID 19818417, Table21

Genes (36):
- CSF1 (colony stimulating factor 1)
- LTB (lymphotoxin beta)
- IL1B (interleukin 1 beta)
- CXCL3 (C-X-C motif chemokine ligand 3)
- CLCF1 (cardiotrophin like cytokine factor 1)
- NAMPTP1 (nicotinamide phosphoribosyltransferase pseudogene 1)
- CSF2 (colony stimulating factor 2)
- MMP19 (matrix metallopeptidase 19)
- CCL15 (C-C motif chemokine ligand 15)
- XCL1 (X-C motif chemokine ligand 1)
- FASLG (Fas ligand)
- TIMP3 (TIMP metallopeptidase inhibitor 3)
- CCL8 (C-C motif chemokine ligand 8)
- TNFSF8 (TNF superfamily member 8)
- CCL1 (C-C motif chemokine ligand 1)
- CCL2 (C-C motif chemokine ligand 2)
- IL10 (interleukin 10)
- IL1RN (interleukin 1 receptor antagonist)
- TNF (tumor necrosis factor)
- FLT3LG (fms related receptor tyrosine kinase 3 ligand)
- CXCL1 (C-X-C motif chemokine ligand 1)
- CCL7 (C-C motif chemokine ligand 7)
- IL6 (interleukin 6)
- CXCL10 (C-X-C motif chemokine ligand 10)
- TNFSF14 (TNF superfamily member 14)
- TNFSF12 (TNF superfamily member 12)
- CCL4 (C-C motif chemokine ligand 4)
- TNFSF15 (TNF superfamily member 15)
- CCL20 (C-C motif chemokine ligand 20)
- CCL3L1 (C-C motif chemokine ligand 3 like 1)
- CXCL2 (C-X-C motif chemokine ligand 2)
- MMP14 (matrix metallopeptidase 14)
- EBI3 (Epstein-Barr virus induced 3)
- TNFSF10 (TNF superfamily member 10)
- LIF (LIF interleukin 6 family cytokine)
- CXCL8 (C-X-C motif chemokine ligand 8)
